Morning myoclonic jerks
Homo sapiens, Human Phenotype Ontology gene annotations

Identifier: HP:0007000
Parent terms: is a Myoclonus

Genes with this phenotype in their diseases (11):
- GABRD (gamma-aminobutyric acid type A receptor subunit delta): Juvenile myoclonic epilepsy (ORPHA:307, very frequent)
- JRK (Jrk helix-turn-helix protein): Juvenile myoclonic epilepsy (ORPHA:307, very frequent)
- SCARB2 (scavenger receptor class B member 2): Progressive myoclonic epilepsy type 1 (ORPHA:308, very frequent)
- CILK1 (ciliogenesis associated kinase 1): Juvenile myoclonic epilepsy (ORPHA:307, very frequent)
- PRICKLE1 (prickle planar cell polarity protein 1): Progressive myoclonic epilepsy type 1 (ORPHA:308, very frequent)
- GABRA1 (gamma-aminobutyric acid type A receptor subunit alpha1): Juvenile myoclonic epilepsy (ORPHA:307, very frequent)
- CSTB (cystatin B): Progressive myoclonic epilepsy type 1 (ORPHA:308, very frequent)
- KCNQ3 (potassium voltage-gated channel subfamily Q member 3): Juvenile myoclonic epilepsy (ORPHA:307, very frequent)
- CACNB4 (calcium voltage-gated channel auxiliary subunit beta 4): Juvenile myoclonic epilepsy (ORPHA:307, very frequent); epilepsy, idiopathic generalized, susceptibility to, 9 (OMIM:607682, 1/11)
- CLCN2 (chloride voltage-gated channel 2): Juvenile myoclonic epilepsy (ORPHA:307, very frequent)
- EFHC1 (EF-hand domain containing 1): juvenile myoclonic epilepsy (OMIM:254770); Juvenile myoclonic epilepsy (ORPHA:307, very frequent)
